orchitis
Homo sapiens, Harmonizome dataset HPO Gene-Disease Associations

Link: http://compbio.charite.de/hpoweb/showterm?id=HP:0100796
Set type: phenotype
Association: gene-phenotype associations by mapping disease genes to disease phenotypes
Measurement: association by data aggregation

Genes (10):
C4A IL10 HLA-B MEFV TLR4 IL23R IL12RB2 TNFRSF1A NOD2 STAT4
